# cerebellar granule cell differentiation

Organism: Bos taurus
Source: Gene Ontology annotations
Aspect: biological process
Evidence codes: IEA electronic annotation

The process in which neuroblasts acquire specialized structural and/or functional features that characterize the mature cerebellar granule cell. Differentiation includes the processes involved in commitment of a neuroblast to a granule cell fate. A granule cell is a glutamatergic interneuron found in the cerebellar cortex.

Genes annotated directly (3):
- CBLN1 (cerebellin 1 precursor): involved in, IEA
- GRID2 (glutamate ionotropic receptor delta type subunit 2): involved in, IEA
- PROX1 (prospero homeobox 1): involved in, IEA

Identifier: GO:0021707
Parent terms: is a cell differentiation in hindbrain; is a central nervous system neuron differentiation; is a glutamatergic neuron differentiation; part of cerebellar granular layer formation
